# epinephrine binding (GO:0051379)

Organism: Homo sapiens
Source: miEAA, GO Annotations indirect mature

microRNAs (55):
hsa-miR-5584-5p, hsa-miR-939-5p, hsa-miR-4735-3p, hsa-miR-4291, hsa-miR-6792-3p, hsa-miR-329-3p, hsa-miR-4667-5p, hsa-miR-1245a, hsa-miR-4700-5p, hsa-miR-4747-5p, hsa-miR-18a-5p, hsa-miR-4659a-3p, hsa-miR-548n, hsa-miR-195-5p, hsa-miR-5196-5p, hsa-miR-542-5p, hsa-miR-8485, hsa-miR-6889-5p, hsa-miR-3175, hsa-miR-362-3p, hsa-miR-6838-5p, hsa-miR-4659b-3p, hsa-miR-6875-3p, hsa-miR-4286, hsa-miR-3619-5p,
hsa-miR-15b-5p, hsa-miR-6763-5p, hsa-miR-1343-5p, hsa-miR-6825-5p, hsa-miR-6750-5p, hsa-miR-424-5p, hsa-miR-4708-3p, hsa-miR-3910, hsa-miR-3714, hsa-miR-761, hsa-miR-6777-5p, hsa-miR-26b-5p, hsa-miR-1247-5p, hsa-miR-3150a-3p, hsa-miR-214-3p, hsa-miR-506-3p, hsa-miR-15a-5p, hsa-miR-4691-5p, hsa-miR-892c-5p, hsa-miR-922, hsa-miR-497-5p, hsa-miR-9500, hsa-miR-16-5p, hsa-miR-18b-5p, hsa-miR-124-3p,
hsa-miR-361-3p, hsa-miR-8089, hsa-miR-8079, hsa-miR-6749-3p, hsa-miR-6822-5p
